lim-6 (LIM/homeobox protein lim-6)
Caenorhabditis elegans, TFLink, small- and large-scale evidence

Targets (26):
akap-17A, atad-3, bag-1, cnk-1, cpsf-1, cyn-10, duo-3, ears-2, eel-1, eif-3.E, emb-1, idhg-1, lig-4, mdt-8, mlcd-1, mrps-28, mtcu-2, npp-6, nrde-2, prp-19, rpl-3, spd-5, spe-48, sre-23, tasp-1,
ttll-4
